ABarppapp
Caenorhabditis elegans, WormBase anatomy annotations

embryonic cell

Identifier: WBbt:0006240
Parent terms: is a embryonic cell

Genes expressed here (5):
- egl-18 (Putative transcription factor egl-18): WBPaper00004833
- elt-6 (Transcription factor elt-6): WBPaper00040986; WBPaper00004833
- hcp-3 (Histone H3-like centromeric protein hcp-3): uncertain, WBPaper00005281
- hlh-2 (Helix-loop-helix protein hlh-2): WBPaper00002826
- nhr-2 (Nuclear hormone receptor family member nhr-2): uncertain, WBPaper00002779

Genes expressed here: WBPaper00040986 (32):
C25D7.10, cdc-5L, ceh-21, ceh-41, ceh-43, dhhc-10, die-1, dpl-1, eef-1A.1, elt-1, fkh-4, lin-13, lin-26, lin-39, madf-10, mir-61, nfyb-1, nhr-171, nhr-23, nhr-25, nhr-49, nhr-68, pal-1, pbrm-1, R144.3,
rbm-26, saeg-2, sdz-28, sma-9, sup-37, swsn-7, T22C8.3
